# platelet activating factor metabolic process

Organism: Homo sapiens
Source: Gene Ontology annotations
Aspect: biological process
Evidence codes: IDA direct assay; ISS sequence or structural similarity

The chemical reactions and pathways involving platelet activating factor, 1-O-alkyl-2-acetyl-sn-glycerol 3-phosphocholine, where alkyl = hexadecyl or octadecyl. Platelet activating factor is an inflammatory mediator released from a variety of cells in response to various stimuli.

Genes annotated directly (3):
- PLA2G7 (phospholipase A2 group VII): involved in, IDA PMID:10066756; IDA PMID:10504265; IDA PMID:11590221; IDA (occurs in low-density lipoprotein particle) PMID:8624782
- PAFAH1B1 (platelet activating factor acetylhydrolase 1b regulatory subunit 1): involved in, ISS PMID:8028668
- PLA2G6 (phospholipase A2 group VI): involved in, ISS

Further genes annotated to more specific terms (7):
PAFAH1B2, PLA2G4A, PAFAH1B3, PLA2G4C, PLA2G10, CHPT1, LPCAT2

Identifier: GO:0046469
Synonyms: PAF metabolic process; PAF metabolism; platelet activating factor metabolism
Parent terms: is a glycerophospholipid metabolic process; is a ether lipid metabolic process
Child terms with annotated genes: platelet activating factor biosynthetic process (4); platelet activating factor catabolic process (5)
